Disease: cerebral arteriopathy, autosomal recessive, with subcortical infarcts and leukoencephalopathy 1
Species: Homo sapiens
Database: GenCC gene-disease validity submissions
Identifier: MONDO:0979867

Genes (1):
- NOTCH3 (notch receptor 3): definitive (autosomal recessive, ClinGen) PMID:18347334 PMID:23715323
